schwannomatosis
Xenopus laevis, Alliance of Genome Resources disease annotations

A RASopathy characterized by the development of schwannomas or hybrid nerve sheath tumors.

Identifier: DOID:3204
Synonyms: congenital cutaneous neurilemmomatosis; neurilemmomatosis; neurinomatosis; SWN
Parent terms: is a RASopathy; is a neurilemmoma; is a neurofibromatosis
Child terms with annotated genes: schwannomatosis 1 (2); schwannomatosis 2 (2); vestibular schwannomatosis (6)
Evidence codes: IEA electronic annotation

Associated genes (4):
- lztr1.L (leucine zipper like post translational regulator 1 L homeolog): implicated via orthology, IEA based on LZTR1 (Hsa)
- lztr1.S (leucine zipper like post translational regulator 1 S homeolog): implicated via orthology, IEA based on LZTR1 (Hsa)
- smarcb1.L (SWI/SNF related BAF chromatin remodeling complex subunit B1 L homeolog): implicated via orthology, IEA based on SMARCB1 (Hsa)
- smarcb1.S (SWI/SNF related BAF chromatin remodeling complex subunit B1 S homeolog): implicated via orthology, IEA based on SMARCB1 (Hsa)

Further genes annotated to more specific terms (4):
vegfa.S, vegfa.L, nf2.L, nf2.S
